# decreased protein kinase activity during mitosis

Organism: Schizosaccharomyces pombe
Source: PomBase single-locus phenotype annotations

A molecular function phenotype in which the observed rate of a protein kinase activity is decreased during mitosis.

Genes whose perturbation gives this phenotype (1):
- cdc16 (two-component GAP Cdc16): cdc16-116 (amino_acid_mutation, Not assayed or wild type, Enzyme assay data) PMID:8334988

Identifier: FYPO:0005718
Synonyms: reduced protein kinase activity during mitosis
Parent terms: is a decreased protein kinase activity
